Organism: Homo sapiens
Source: DisGeNET, all sources
Class: Disease or Syndrome

Score 0.3 or more (2):
HBA1, HBA2

Score below 0.1, mostly text-mined (27):
- SEA (S13 erythroblastosis (avian) oncogene homolog)
- ATRX (ATRX chromatin remodeler)
- HBB (hemoglobin subunit beta)
- EPO (erythropoietin)
- HBZ (hemoglobin subunit zeta)
- RN7SL263P (RNA, 7SL, cytoplasmic 263, pseudogene)
- ATR (ATR checkpoint kinase)
- COL9A1 (collagen type IX alpha 1 chain)
- COL9A2 (collagen type IX alpha 2 chain)
- COL9A3 (collagen type IX alpha 3 chain)
- COMP (cartilage oligomeric matrix protein)
- HBG2 (hemoglobin subunit gamma 2)
- HFE (homeostatic iron regulator)
- HP (haptoglobin)
- PMCH (pro-melanin concentrating hormone)
- PSMA5 (proteasome 20S subunit alpha 5)
- SCN8A (sodium voltage-gated channel alpha subunit 8)
- TFR2 (transferrin receptor 2)
- TPMT (thiopurine S-methyltransferase)
- AP5Z1 (adaptor related protein complex 5 subunit zeta 1)
- KLF1 (KLF transcription factor 1)
- FASTK (Fas activated serine/threonine kinase)
- AHSP (alpha hemoglobin stabilizing protein)
- HAMP (hepcidin antimicrobial peptide)
- TSPYL2 (TSPY like 2)
- CDAN1 (codanin 1)
- PLF (Pulmonary function)

Disease: Hemoglobin H Disease
UMLS: C3161174
